astrocyte end-foot
Macaca mulatta, Gene Ontology annotations

Terminal process of astrocyte abutting non-neuronal surfaces in the brain.

Identifier: GO:0097450
Synonyms: astrocyte endfoot
Parent terms: is a astrocyte projection
Child terms with annotated genes: glial limiting end-foot (1)
Aspect: cellular component
Evidence codes: IEA electronic annotation

Genes annotated directly: located in, IEA (5):
HEPACAM, ATP1B2, MLC1, GFAP, CLCN2

Further genes annotated to more specific terms (1):
- ADGRG1 (adhesion G protein-coupled receptor G1)
